Organism: Rattus norvegicus
Source: Rat Genome Database Pathway Ontology annotations
Evidence codes: IEA electronic annotation

Genes annotated directly: IEA from KEGG (36):
Mars2, Ears2, Sars1, Aars1, Rars2, Lars2, Kars1, Lars1, Dars1, Pars2, Tars2, Dars2, Eprs1, Iars1, Gars1, Wars1, Fars2, Qars1, Rars1, Aars2, Farsa, Hars1, Yars1, Yars2, Mars1,
Nars2, Vars2, Farsb, Tars1, Mtfmt, Cars1, Sars2, Nars1, Tars3, Vars1, Wars2

Pathway: aminoacyl-tRNA biosynthetic pathway
Aminoacyl-tRNA, or transfer RNA (tRNA) carries amino acids to ribosomes and is part of the translation pathway. tRNAs are specific for the amino acids with which they are associated. Their synthesis involves adenylation of the amino acid followed by its transfer; both steps require ATP.
Identifier: PW:0001159
Parent terms: part of translation pathway
